Transcription factor: MGA (MAX dimerization protein MGA)
Species: Homo sapiens
Database: TFLink, small- and large-scale evidence

Targets (2090):
A1BG, A2ML1, AAAS, AARSD1, AATF, ABCA1, ABCA13, ABCA3, ABCA5, ABCB9, ABCC4, ABCC8, ABCF3, ABHD11, ABHD17B, ABHD5, ABLIM3, ABR, ACACA, ACAP3, ACAT1, ACBD7, ACHE, ACP1, ACSL1,
ACTL8, ACTMAP, ACTN2, ACTR2, ACVR1B, ACVR2B, ADAD2, ADAM17, ADAM19, ADAMTSL5, ADAR, ADAT1, ADCK2, ADCK5, ADCY3, ADCY4, ADD2, ADGRD1, ADIPOR2, ADISSP, ADNP, ADSS1, AEBP2, AGAP1, AGFG2,
AGGF1, AGL, AGPAT3, AGPAT4, AHNAK, AHSA2P, AIMP2, AK2, AK4, AK7, AKAP10, AKAP11, AKR7A2, AKT3, ALDH1A2, ALDH1L1, ALDH3A2, ALDH3B1, ALDH4A1, ALDH5A1, ALDOA, ALG6, ALG8, ALKBH2, ALOX5,
AMIGO2, AMZ2, ANAPC1, ANGPTL6, ANK2, ANKEF1, ANKLE1, ANKLE2, ANKRD13A, ANKRD17, ANKRD36, ANKRD36B, ANKRD36C, ANKRD50, ANO7, ANP32B, ANP32E, ANTKMT, ANXA4, ANXA5, ANXA6, AP1AR, AP1S1, AP3B2, AP3M2,
AP3S1, AP3S2, AP4M1, APBB3, APEX1, APLP1, APLP2, APOO, AQP8, ARAP3, ARB2A, ARF1, ARF4, ARFGAP3, ARHGAP25, ARHGAP26, ARHGAP45, ARHGDIB, ARHGEF10, ARHGEF19, ARHGEF3, ARID3A, ARL16, ARLN, ARMC5,
ARMC6, ARRDC2, ARX, ASAH1, ASAP1, ASH2L, ASIC4, ASPH, ASPSCR1, ASRGL1, ASS1, ASTN2, ATF1, ATF5, ATG12, ATG14, ATG16L2, ATL3, ATP10D, ATP4A, ATP5F1A, ATP5F1E, ATP5ME, ATP6V0A1, ATP6V0E2,
ATP6V1A, ATP6V1C1, ATP6V1E2, ATP6V1G1, ATP7B, ATP8B4, ATP9B, ATXN10, AUNIP, AUP1, AURKB, AURKC, AVEN, AVPI1, AXIN2, AZIN1, B2M, B3GNT4, B4GALNT1, B4GALNT3, B4GALT2, B4GALT3, B4GALT4, BACH1, BAIAP2L1,
BATF3, BCAR3, BCAS3, BCKDK, BCL2, BCL3, BCL7B, BCL7C, BCOR, BFAR, BICD1, BIRC3, BLCAP, BLOC1S1, BMERB1, BNIP3L, BORA, BPGM, BRCA2, BRD2, BRD9, BRME1, BRWD1, BTAF1, BTBD19,
BTG3, BTNL9, BUB3, BZW2, C10orf143, C11orf96, C14orf39, C15orf40, C15orf61, C17orf58, C18orf63, C19orf38, C1orf198, C1orf216, C1orf226, C1orf74, C2CD2, C2CD2L, C2CD3, C2CD4B, C3orf52, C3orf85, C4orf33, C6orf62, C8orf58,
C8orf74, C8orf82, C8orf88, C9orf72, C9orf85, CACNB3, CACTIN, CAD, CADM4, CALHM4, CAMK2B, CAMK2G, CAMLG, CAMTA1, CANX, CAPG, CAPN12, CAPN7, CAPRIN2, CAPZA2, CARHSP1, CARNMT1, CASP2, CASP8, CAST,
CATSPERD, CAV2, CBLN3, CBX2, CBX4, CBX7, CC2D1A, CCDC102B, CCDC106, CCDC120, CCDC126, CCDC137, CCDC148, CCDC171, CCDC183, CCDC191, CCDC25, CCDC28B, CCDC39, CCDC6, CCDC8, CCDC83, CCDC91, CCKBR, CCN1,
CCNE2, CCNT1, CCRL2, CCZ1B, CD163L1, CD22, CD24, CD247, CD47, CD8A, CD9, CDC123, CDC16, CDC20B, CDC25B, CDC37, CDC42BPB, CDC42EP3, CDH1, CDIP1, CDK10, CDK11A, CDK14, CDK20, CDK5,
CDK5R1, CDK5RAP3, CDK6, CDKL3, CDKN2D, CEACAM19, CELF2, CELF6, CELSR3, CENPA, CENPF, CENPT, CEP131, CEP295, CEP350, CEP70, CEP83, CEPT1, CERS6, CETN3, CFAP20, CFAP73, CFAP97D2, CFDP1, CHAMP1,
CHFR, CHML, CHMP3, CHP1, CHRNB4, CHST2, CIAO3, CILP, CILP2, CIMIP6, CIPC, CISD1, CISH, CKLF, CKLF-CMTM1, CKS1B, CLCC1, CLCN7, CLDN18, CLGN, CLIC1, CLK1, CLK2, CLN3, CLN6,
CLPP, CMSS1, CMTM3, CNIH3, CNOT11, CNOT8, CNOT9, CNP, CNTD1, COA3, COA7, COL16A1, COL9A2, COLEC11, COLEC12, COMMD3, COMMD5, COMMD6, COPS5, COPS6, COPS7A, COQ8A, CORO1A, COTL1, CP,
CPAMD8, CPEB1, CPNE1, CPQ, CPT1C, CRAMP1, CRIPAK, CRLF3, CRYBG2, CSNK1E, CSPG5, CSPP1, CSRP1, CSTF3, CT45A1, CT45A10, CTCFL, CTDP1, CTDSP1, CTPS1, CTSA, CTSF, CTSH, CTTNBP2, CTU1,
CUL4B, CUTA, CWC25, CXCL10, CXXC1, CXXC4, CYB561D2, CYGB, CYP2E1, CYP2R1, CYRIB, CYTH3, DAB1, DAZAP1, DBN1, DBNL, DBP, DCAF10, DCAF11, DCAF12, DCAF17, DCBLD1, DCHS2, DCPH1, DCTN2,
DCTN4, DCTPP1, DDHD1, DDX31, DDX39B, DDX3X, DDX46, DDX50, DDX56, DDX59, DDX60L, DECR2, DEGS1, DENND1A, DENND3, DENND6B, DEPDC7, DERL2, DERL3, DGAT2, DGCR8, DHDDS, DHPS, DHX35, DHX40,
DIABLO, DIDO1, DLD, DLGAP4, DLK1, DLL4, DLX1, DMAC2L, DMGDH, DMRTC2, DNA2, DNAAF4, DNAAF5, DNAAF6, DNAH7, DNAJA2, DNAJB9, DNAJC11, DNAJC12, DNAJC2, DNAL4, DNLZ, DNPEP, DNPH1, DOLK,
DPF2, DPH5, DRAM1, DRAM2, DRC3, DRC4, DRC9, DTL, DTNB, DTNBP1, DTWD1, DTX4, DUSP14, DUSP23, DUSP28, DUT, DVL3, DXO, DYM, DYNLRB2, DYNLT4, DYRK1B, DYRK3, E2F5, E2F6,
E2F7, EBAG9, EBF2, EBF4, EBNA1BP2, EBPL, ECHDC1, ECHDC2, ECHDC3, EDF1, EEF1A1, EEF1D, EEF2K, EFCAB10, EFCAB6, EFHD1, EGLN2, EIF1AX, EIF2B4, EIF2B5, EIF3B, EIF3J, EIF4A1, EIF4E2, EIF4EBP3,
EIF4G3, EIF4H, EIF5A2, ELF4, ELL3, ELOVL3, ELP2, ELP6, EMC1, EMC2, EMC3, EME2, EML5, EN1, EN2, ENDOD1, ENDOG, ENKUR, ENO3, ENOPH1, ENTPD6, ENTPD7, EOGT, EP400P1, EPAS1,
EPB41, EPB41L2, EPB41L4B, EPB41L5, EPHX2, EPM2A, EPS8L1, ERCC6L, ERCC8, ERMAP, ERN1, ERP29, ERRFI1, ESCO1, ESD, ESF1, ESPN, ESR2, ETFA, ETHE1, ETS1, ETS2, ETV2, ETV4, EVI5,
EWSR1, EXD1, EXO1, EXO5, EXOC3, EZH1, EZH2, EZR, F2R, F8, FAABTP, FAAP20, FABP5, FAIM, FAM111A, FAM117B, FAM124B, FAM161A, FAM174B, FAM182B, FAM184A, FAM217B, FAM218A, FAM227B, FAM228B,
FAM76A, FANCB, FANCC, FANCE, FANCL, FAR1, FARP2, FBL, FBXL15, FBXL16, FBXL17, FBXL20, FBXL5, FBXO27, FBXO32, FBXO4, FBXW4, FBXW7, FBXW8, FCGRT, FCHO1, FCHSD2, FEM1C, FEZ1, FGD6,
FGF13, FHIP1A, FHL2, FJX1, FKBP5, FKBP7, FLII, FLVCR1, FMN1, FMNL3, FMR1, FMR1NB, FN1, FN3K, FNDC3A, FNIP1, FNIP2, FOXA1, FOXD1, FOXH1, FOXN2, FOXN3, FOXO4, FOXO6, FOXP4,
FOXRED2, FPGS, FRAT2, FRG1, FRMD6, FSD1, FTCDNL1, FUNDC2, FUOM, FXYD4, FXYD6, FYCO1, FYTTD1, FZD9, G0S2, GAB2, GAB4, GABPB2, GABRE, GAD1, GADD45G, GALK2, GALNT11, GALNT12, GALNT2,
GALT, GAR1, GAREM2, GARNL3, GATA5, GATAD2A, GATB, GATD1, GBA1, GBX2, GCC1, GCFC2, GCK, GCSAML, GDF15, GDI2, GET4, GFOD1, GFY, GGA1, GGACT, GGT1, GID8, GINS1, GINS2,
GINS3, GIPC1, GLCCI1, GLG1, GLIS2, GLOD4, GLS2, GM2A, GNA13, GNB1L, GNG4, GNL1, GNL3, GNL3L, GOLGA5, GOLGA8A, GOLIM4, GOLT1A, GOPC, GPC2, GPC3, GPCPD1, GPN3, GPR156, GPR180,
GPR19, GPR3, GPR85, GPRASP3, GPRC5B, GPT2, GPX4, GRK3, GRK4, GRM4, GRM7, GRN, GRPEL1, GSDMD, GSDME, GSR, GSTM3, GSTP1, GTF2E1, GTF2H1, GTF3A, GTF3C3, GTF3C4, GULP1, GUSB,
H2AC1, H2BC1, H3-3A, HARS1, HARS2, HAUS5, HCFC1, HDAC1, HDAC2, HDAC4, HEATR4, HEBP2, HECTD1, HELZ, HEMK2, HERC3, HES1, HES4, HEY2, HGD, HGH1, HIBCH, HID1, HINFP, HINT1,
HIPK2, HIPK3, HJURP, HLA-DMA, HLTF, HMGA1, HMGN3, HMOX2, HMX2, HNF4G, HNRNPDL, HNRNPF, HNRNPL, HNRNPUL2, HNRNPUL2-BSCL2, HOMER2, HOXB3, HOXB6, HOXC13, HPS5, HRAS, HSF4, HSP90B1, HSPA4L, HSPBAP1,
HSPG2, HTATIP2, HTRA2, HYLS1, ICA1, ICAM5, ICE2, IFI16, IFI27L1, IFITM3, IFT140, IFT38, IFT56, IFT81, IFTAP, IGF2BP2, IGHV1-3, IGSF9, IKZF3, IL10RA, IL13RA1, IL17RA, IL18RAP, IL34, IL4I1,
ILF3, ILKAP, IMPA2, IMPACT, IMPDH2, ING4, INHBE, INKA2, INPP5F, INTS7, IPMK, IQANK1, IQCH, IQGAP2, IRF1, IRS1, ISG15, ISLR2, ISOC1, IST1, ISYNA1, ITGA2B, ITGA7, ITGAE, ITGB4,
ITGB8, ITIH5, ITPK1, ITPKA, ITPR3, IZUMO2, JAK3, JKAMP, JMJD6, JMJD8, JMY, KANK1, KANSL3, KANTR, KASH5, KAT14, KAT6B, KATNA1, KATNAL1, KAZALD1, KCNC3, KCNC4, KCNG3, KCNH1, KCNH2,
KCNH4, KCNK1, KCNMB3, KCNQ4, KCTD10, KCTD11, KCTD13, KCTD5, KDM3A, KDM7A, KDSR, KEAP1, KHDC1, KHDRBS1, KHK, KHNYN, KHSRP, KIAA0232, KIAA0586, KIAA1143, KIAA1958, KIAA2013, KIF15, KIF17, KIF18B,
KIF2A, KIFC1, KLC1, KLF11, KLF13, KLF4, KLHDC2, KLHL17, KLHL22, KLHL32, KLHL36, KLK2, KMT2C, KPNA3, KPNB1, KRI1, KRR1, KRTAP2-3, KRTAP2-4, L2HGDH, L3HYPDH, LACTB2, LAMB3, LAMP1, LAMTOR1,
LANCL2, LAP3, LARP1, LARP1B, LCA5L, LDLRAD3, LEF1, LEKR1, LEMD3, LETMD1, LGALS8, LGMN, LHFPL2, LHX4, LIG3, LIG4, LIMD1, LIN7B, LIN9, LINGO1, LIPG, LMCD1, LMLN, LMO7, LOC101059915,
LONP1, LONRF3, LPCAT1, LRAT, LRATD1, LRIG1, LRP5, LRRC56, LRRC58, LRRC8B, LSS, LTAP1, LTBP4, LTV1, LUC7L, LUC7L3, LY75, LYAR, LYN, LYPD4, LYPD5, LYRM2, LZTFL1, LZTR1, LZTS1,
MAD1L1, MADD, MAEA, MAG, MAGEB1, MAGI1, MAJIN, MANSC1, MAP2K2, MAP3K15, MAP4, MAPK12, MAPK6, MAPK8, MAPK8IP3, MAPKAPK3, MAPT, MARS2, MARVELD1, MAST2, MAT1A, MATR3, MAZ, MBD1, MCCC2,
MCFD2, MCM7, MCM9, MCMBP, MCRIP1, MCRIP2, MDGA1, MEAF6, MECP2, MED21, MEF2C, MEF2D, MEPCE, MEST, MET, METTL23, METTL26, METTL2A, METTL2B, METTL3, METTL5, METTL8, MEX3D, MFAP1, MFAP3L,
MFF, MFSD1, MFSD12, MGAT1, MGRN1, MIA3, MICU3, MID1IP1, MIDN, MIER2, MIF4GD, MIS12, MISO1, MLF1, MLH3, MLLT1, MLLT10, MLXIP, MMP15, MMS22L, MNS1, MNX1, MON2, MORC1, MORC2,
MORC3, MORF4L2, MOSPD2, MPDU1, MPHOSPH6, MPLKIP, MR1, MREG, MRFAP1, MRM3, MRPL17, MRPL22, MRPS17, MRPS34, MRTO4, MS4A13, MSH5, MSH6, MSL2, MTA3, MTFP1, MTHFD1, MTHFD2, MTHFS, MTHFSD,
MTLN, MTMR12, MTO1, MTR, MVK, MXD1, MYADM, MYBL2, MYL5, MYNN, MYO18A, MYO18B, MYO1C, MYOCOS, MYOM3, MYRIP, MZT1, N4BP2, NAA30, NAA50, NAA60, NACA2, NADK2, NAE1, NAIF1,
NAPEPLD, NAPSA, NATD1, NAV2, NBPF1, NCCRP1, NCKAP5L, NCOA2, NCOA4, NCOA7, NCR3LG1, NDE1, NDUFA10, NDUFAF2, NDUFAF5, NDUFB11, NDUFS1, NDUFS3, NDUFV1, NEK3, NETO2, NEURL2, NFATC1, NFATC3, NFE2L1,
NFIX, NFKB1, NFKBIA, NFKBIZ, NFYB, NGLY1, NHLRC3, NIPSNAP1, NKAIN1, NKIRAS1, NKX3-2, NLRP11, NLRP14, NLRP4, NME4, NME6, NMNAT3, NMRAL1, NNT, NOC3L, NOCT, NOP14, NOP56, NPFFR2, NPHS1,
NPRL2, NPTN, NPW, NR1H2, NR2C2AP, NR2F2, NR4A1, NRBF2, NRL, NSD2, NSD3, NSMCE4A, NSUN5, NT5C, NUCKS1, NUDT5, NUMBL, NUP155, NUP188, NUP205, NUP37, NUP50, NUP62, NUP85, NXT1,
OBSCN-AS1, OCA2, OCEL1, ODC1, ODF2, OGA, OGFOD2, OLA1, OLFM2, OMA1, OPLAH, OPN3, OSBP, OSBPL8, OSGEP, OSGIN2, OTOP2, OTUD1, OTUD4, OTX1, OXA1L, OXCT1, PA2G4, PAAT, PACRGL,
PAFAH1B2, PAGE1, PAGE2B, PAGE5, PAK1, PAPPA, PAQR3, PARD3B, PARG, PARP1, PARP6, PARVA, PATL2, PAX6, PAXBP1, PAXX, PBK, PBRM1, PC, PCCA, PCCB, PCDH12, PCDHGA8, PCGF6, PCNX4,
PCOLCE, PCYOX1, PDCD2L, PDCD5, PDE12, PDE2A, PDE3B, PDE4A, PDHB, PDIA3, PDK1, PDK2, PDK3, PDLIM1, PDPR, PDS5A, PDSS2, PDXP, PDZD8, PELI2, PER1, PER2, PET117, PEX10, PFKFB3,
PFN1, PFN4, PGAP4, PGCKA1, PGGHG, PHACTR1, PHF14, PHF19, PHF20, PHF8, PHLPP2, PI4K2B, PIEZO1, PIGZ, PIK3CD, PIK3R3, PIK3R4, PIM3, PIMREG, PINK1, PIP4K2A, PIP4P1, PIP5K1A, PITPNA, PITX1,
PIWIL4, PKD1L2, PKN1, PKP4, PLAAT3, PLAC1, PLBD1, PLCB2, PLD6, PLEKHG4, PLEKHJ1, PLK3, PLOD3, PLSCR3, PLXDC1, PMAIP1, PMM2, PMPCA, PMS2, PNMA3, PNPLA3, PNPLA8, PNPT1, POC1B, POC1B-GALNT4,
PODXL2, POGLUT3, POLD1, POLE2, POLE4, POLG2, POLI, POLR1B, POLR1F, POLR2I, POLR2M, POLR3A, POLR3G, POMGNT2, POP7, POPDC2, POT1, POU2F1, POU2F2, POU3F1, POU3F2, POU4F1, PPAT, PPCS, PPFIA3,
PPFIA4, PPIH, PPM1B, PPM1G, PPM1M, PPM1N, PPME1, PPP1R14B, PPP1R14C, PPP1R3B, PPP1R3E, PPP1R3F, PPP2R3C, PPP4C, PPP4R1, PPP4R2, PPP6C, PPP6R2, PPT1, PRDM10, PRDM15, PRDM2, PRELID3A, PRICKLE1, PRICKLE3,
PRKAG1, PRKAG2, PRKAR1A, PRKAR2B, PRKD3, PRMT2IP, PROCA1, PROCR, PRORP, PROSER1, PRPF38B, PRPF40B, PRPSAP1, PRR16, PRR3, PRSS45P, PRSS50, PRXL2A, PSAP, PSD, PSEN2, PSG6, PSMA1, PSMC2, PSMC3IP,
PSMD3, PSME4, PSTK, PTDSS1, PTDSS2, PTEN, PTGES3L, PTGFRN, PTHLH, PTMA, PTP4A1, PTP4A2, PTPMT1, PTPRH, PTPRS, PUF60, PUM1, PUM2, PURA, PYGB, PYGM, QTRT2, R3HDM1, R3HDM2, RAB27A,
RAB33B, RAB35, RAB3GAP2, RAB40B, RAB7A, RAB8A, RABL6, RAD23B, RAD51, RAD51C, RAD9A, RAD9B, RALGDS, RAMAC, RAN, RANBP2, RANBP3, RAP1B, RAP1GDS1, RAP2B, RAPGEFL1, RASAL2, RASD2, RASGRP1, RASGRP3,
RASSF1, RAVER2, RBBP4, RBKS, RBM10, RBM12, RBM26, RBM28, RBM3, RBM33, RBM4, RBM6, RCBTB2, RCN1, RCSD1, RDM1, RECQL5, REEP3, REEP4, RELL1, RELN, REPIN1, REV1, REX1BD, RFC1,
RFX2, RFX5, RGCC, RGS14, RGS20, RHBDD1, RHBDD3, RHD, RHOC, RHOF, RHOG, RHOQ, RHOV, RIOK2, RIOX2, RMC1, RMDN1, RMDN2, RMDN3, RMI2, RMND1, RMP64, RNASEH1, RNASEH2A, RNF103,
RNF126, RNF130, RNF144A, RNF145, RNF149, RNF157, RNF2, RNF207, RNF227, RNF32, RNF4, RNF8, RPA2, RPA3, RPL10, RPL15, RPL22, RPL31, RPL32, RPRD1B, RPS20, RPS23, RPS6KA5, RPS6KC1, RSPH3,
RTEL1, RTKN, RTL10, RTN4RL2, RUBCN, RUNDC1, RUNX1, RUVBL1, RYBP, RYK, S100A14, S100Z, SACK1A, SAGE1, SAMM50, SART3, SASS6, SATB2, SAXO5, SAYSD1, SCAF4, SCAMP5, SCAND3, SCAPER, SCCPDH,
SCFD2, SCG3, SCIN, SCLT1, SCMH1, SCML2, SCN5A, SCNN1B, SCO2, SCRIB, SDAD1, SDF4, SDK1, SEC14L1, SEC23IP, SEC61A1, SECISBP2, SEH1L, SELENON, SELPLG, SEPTIN11, SEPTIN5, SERF2, SERPINE1, SERPINE2,
SERTAD1, SESN1, SESTD1, SET, SETD5, SETD7, SETMAR, SF3A2, SFMBT1, SFSWAP, SFT2D2, SFT2D3, SFXN4, SGF29, SGMS1, SGO2, SGSM1, SGTA, SH2D6, SH3BGR, SH3BP2, SH3KBP1, SH3PXD2B, SH3TC1, SH3YL1,
SHB, SHC1, SHC4, SHLD1, SHLD2, SHQ1, SHTN1, SIDT2, SIGIRR, SIGLEC6, SIGMAR1, SIMC1, SIPA1L3, SIRT1, SIRT5, SKA3, SLBP, SLC12A8, SLC12A9, SLC15A4, SLC17A5, SLC22A15, SLC22A5, SLC25A10, SLC25A13,
SLC25A14, SLC25A33, SLC25A36, SLC25A4, SLC25A42, SLC25A43, SLC25A6, SLC26A4, SLC27A2, SLC29A1, SLC2A4, SLC2A8, SLC2A9, SLC33A1, SLC35A4, SLC35D4, SLC35F2, SLC36A4, SLC38A1, SLC38A5, SLC38A9, SLC39A8, SLC41A2, SLC44A1, SLC46A3,
SLC49A4, SLC4A2, SLC60A2, SLC66A1, SLC67A1, SLC6A13, SLC6A16, SLC7A5, SLC7A6, SLC7A8, SLC8A2, SLC9A5, SLC9B1, SLC9B2, SLC9C2, SLCO2B1, SLCO4A1, SLF2, SMAD2, SMAD3, SMARCA4, SMARCAD1, SMARCAL1, SMC3, SMC5,
SMG1, SMG7, SMG9, SMIM12, SMPD1, SMPD2, SMURF2, SNAI1, SNCA, SNN, SNRK, SNRPA, SNRPD1, SNX25, SNX27, SNX30, SNX9, SOCS4, SOCS5, SOD2, SOHLH2, SORBS1, SORD, SOX21, SP9,
SPAG7, SPART, SPATA31A6, SPATS2L, SPECC1, SPG11, SPHK1, SPIN4, SPINDOC, SPIRE2, SPO11, SPOP, SPOPL, SPOUT1, SPRYD4, SRCIN1, SRD5A3, SRFBP1, SRGAP2, SRP19, SRRM2, SSBP4, SSC4D, SSR3, ST20,
ST3GAL1, ST3GAL3, ST3GAL5, ST6GAL1, ST6GALNAC3, STAB1, STAG3, STAP2, STARD10, STAT1, STAT3, STAT5A, STC2, STEAP1, STEAP1B, STEAP2, STK25, STK32B, STKLD1, STON2, STOX1, STRADA, STRN, STUB1, STX2,
STX4, SUGCT, SUGP2, SUGT1, SUN2, SUN3, SURF4, SURF6, SUV39H2, SYCP1, SYCP2, SYCP2L, SYK, SYNCRIP, SYNGR4, SYP, SYT5, TAGLN2, TAOK2, TARS2, TASOR, TASOR2, TATDN2, TBC1D13, TBC1D15,
TBC1D7, TBCB, TBCD, TBL1X, TBL1XR1, TBX10, TBX15, TBX6, TBXAS1, TCERG1, TCF25, TCF4, TCFL5, TCP10L, TCP11, TDG, TDP1, TDP2, TDRD15, TDRD5, TDRKH, TEAD3, TEAD4, TEDC2, TEF,
TELO2, TENT5A, TES, TESK2, TEX10, TEX11, TEX14, TEX19, TEX22, TEX30, TEX55, TFB1M, TGFB2, TGFBRAP1, TGIF1, TGIF2, THAP5, THAP6, THAP7, THUMPD1, TIAL1, TIGD1, TIGD2, TIGD7, TIMM22,
TIMM23, TIMM23B, TIMM44, TIMM9, TINF2, TK2, TLCD3A, TLCD3B, TLE3, TLE6, TLL2, TM7SF3, TM9SF1, TMBIM4, TMBIM6, TMCC1, TMCO4, TMCO6, TMED1, TMED3, TMEM116, TMEM117, TMEM121, TMEM123, TMEM132E,
TMEM143, TMEM14C, TMEM154, TMEM161A, TMEM164, TMEM186, TMEM231, TMEM243, TMEM263, TMEM268, TMEM80, TMX3, TNFRSF10A, TNFRSF14, TNFRSF1B, TNFRSF21, TNFRSF8, TNFSF10, TNK2, TNKS, TNKS2, TNRC6C, TOB1, TOLLIP, TOMM20L,
TOMM34, TONSL, TOPORS, TOR3A, TP53, TRA2B, TRAF4, TRAJ7, TRAM1, TRAP1, TRAPPC8, TRIB3, TRIM32, TRIM33, TRIM36, TRIM45, TRIM59, TRIM8, TRIP12, TRIP13, TRIP6, TRMT10B, TRMT13, TRNAU1AP, TRPC4AP,
TRPV2, TRPV3, TSKU, TSLIG1, TSLIG3A, TSPAN12, TSPAN14, TSPO, TSSK3, TTC12, TTC19, TTC21B, TTC33, TTC39A, TTC9C, TUBA3C, TUBB4B, TUSC3, TUT4, TVP23B, TXLNA, TXN, TXNL4A, TXNRD1, TYK2,
U2AF2, UBAC1, UBAP2L, UBE2B, UBE2D2, UBE2D4, UBE2E1, UBE2E3, UBE2G2, UBE2M, UBE2Q1, UBE2V2, UBE3C, UBL4A, UBQLN2, UBR4, UBR5, UBTF, UCHL3, UCP3, UFSP1, UGGT2, ULK3, UNC93B1, UNG,
UPB1, UPF2, UQCC1, UQCC6, URB1, URGCP, URI1, USH1G, USP14, USP2, USP27X, USP3, USP37, USP44, USP49, UTP11, UTP14A, UVSSA, VAC14, VCF2, VEGFA, VEZT, VGLL4, VMA21, VPS13C,
VPS16, VPS29, VPS45, VPS4B, VRK3, VSIG10, VSIG10L, WAPL, WASHC4, WDHD1, WDR26, WDR36, WDR81, WDR89, WHR1, WHRN, WIPF1, WNT1, WNT2B, WNT3, WRAP53, WT1, WTAP, WWP2, XKR9,
XPO7, XXYLT1, XYLB, XYLT2, YPEL3, YTHDF1, YWHAH, ZAR1L, ZBTB10, ZBTB14, ZBTB32, ZBTB33, ZBTB35, ZBTB38, ZBTB49, ZBTB9, ZC2HC1C, ZC3H12D, ZCCHC7, ZDHHC21, ZFAND6, ZFAT, ZFP90, ZFPM1, ZFR,
ZFR2, ZFYVE27, ZFYVE28, ZHX1, ZIC2, ZIK1, ZMAT1, ZMIZ2, ZMYM4, ZMYND11, ZMYND12, ZNF12, ZNF134, ZNF140, ZNF195, ZNF202, ZNF214, ZNF217, ZNF219, ZNF229, ZNF239, ZNF24, ZNF248, ZNF250, ZNF253,
ZNF268, ZNF280C, ZNF280D, ZNF283, ZNF286B, ZNF292, ZNF30, ZNF304, ZNF311, ZNF32, ZNF331, ZNF343, ZNF395, ZNF398, ZNF404, ZNF41, ZNF417, ZNF420, ZNF425, ZNF426, ZNF438, ZNF444, ZNF451, ZNF473, ZNF485,
ZNF496, ZNF510, ZNF529, ZNF57, ZNF573, ZNF574, ZNF580, ZNF581, ZNF584, ZNF586, ZNF589, ZNF596, ZNF598, ZNF616, ZNF628, ZNF638, ZNF644, ZNF667, ZNF696, ZNF7, ZNF707, ZNF75A, ZNF77, ZNF771, ZNF775,
ZNF780B, ZNF782, ZNF785, ZNF821, ZNF844, ZNHIT1, ZNRD2, ZNRF2, ZRANB3, ZSCAN2, ZSCAN25, ZSCAN30, ZSWIM6, ZSWIM7, ZXDC
